Organism: Canis lupus familiaris
Source: Gene Ontology annotations
Aspect: molecular function
Evidence codes: IEA electronic annotation

Genes annotated directly (2):
- PRKAA1 (protein kinase AMP-activated catalytic subunit alpha 1): enables, IEA
- PRKAA2 (protein kinase AMP-activated catalytic subunit alpha 2): enables, IEA

GO term: histone H2BS36 kinase activity
Catalysis of the reaction: histone H2B-serine (position 36) + ATP = histone H2B-phosphoserine (position 36) + ADP. This reaction is the addition of a phosphate group to the serine residue at position 36 of histone H2B.
Identifier: GO:0140823
Synonyms: histone H2B-S36 kinase activity; histone kinase activity (H2B-S36 specific)
Parent terms: is a protein serine/threonine kinase activity; is a histone H2B kinase activity
